# Hereditary congenital facial paresis

Organism: Homo sapiens
Source: Enrichr library Rare Diseases AutoRIF Gene Lists
Set type: genes associated with a disease
Resource: https://amp.pharm.mssm.edu/geneshot/

Genes (21):
- HOXB1 (homeobox B1)
- KIF21A (kinesin family member 21A)
- KLF15 (KLF transcription factor 15)
- LRRTM3 (leucine rich repeat transmembrane neuronal 3)
- MAL (mal, T cell differentiation protein (MAL blood group))
- MGLL (monoglyceride lipase)
- MTM1 (myotubularin 1)
- NAV1 (neuron navigator 1)
- PBX1 (PBX homeobox 1)
- PLXNA1 (plexin A1)
- PLXND1 (plexin D1)
- PODXL2 (podocalyxin like 2)
- REEP3 (receptor accessory protein 3)
- REV3L (REV3 like, DNA directed polymerase zeta catalytic subunit)
- RYR1 (ryanodine receptor 1)
- RYR2 (ryanodine receptor 2)
- RYR3 (ryanodine receptor 3)
- SCN4A (sodium voltage-gated channel alpha subunit 4)
- TMCC1 (transmembrane and coiled-coil domain family 1)
- TUBB3 (tubulin beta 3 class III)
- TUBB6 (tubulin beta 6 class V)
